diacylglycerol metabolic process (GO:0046339)
Danio rerio, FishEnrichr library GO Biological Process GeneRIF Predicted zscore

Set type: genes predicted for the term from their co-expression with genes already linked to it

Genes (61):
- ahctf1 (AT-hook containing transcription factor 1)
- aicda (activation induced cytidine deaminase)
- asic1a (acid sensing ion channel subunit 1a)
- atp6v0cb (ATPase H+ transporting V0 subunit cb)
- atp6v1b2b (ATPase H+ transporting V1 subunit B2b)
- atp6v1h (ATPase H+ transporting V1 subunit H)
- avpr1ab (arginine vasopressin receptor 1Ab)
- bag3 (BAG cochaperone 3)
- brca2 (BRCA2 DNA repair associated)
- buc (bucky ball)
- celf2 (cugbp, Elav-like family member 2)
- crispld2 (cysteine rich secretory protein LCCL domain containing 2)
- cyp21a2 (cytochrome P450 family 21 subfamily A member 2)
- dpt (dermatopontin)
- egfra (epidermal growth factor receptor a (erythroblastic leukemia viral (v-erb-b) oncogene homolog, avian))
- fam20b (FAM20B glycosaminoglycan xylosylkinase)
- fgf1a (fibroblast growth factor 1a)
- fosab (Fos proto-oncogene, AP-1 transcription factor subunit b)
- fosl2 (FOS like 2, AP-1 transcription factor subunit)
- fto (FTO alpha-ketoglutarate dependent dioxygenase)
- gadd45ba (growth arrest and DNA damage inducible beta a)
- gdnfa (glial cell derived neurotrophic factor a)
- hsp70.3 (heat shock cognate 70-kd protein, tandem duplicate 3)
- hsp90aa1.2 (heat shock protein 90 alpha family class A member 1, tandem duplicate 2)
- ifng1r (interferon gamma related)
- il4r.1 (interleukin 4 receptor, tandem duplicate 1)
- jdp2b (Jun dimerization protein 2b)
- kctd12.1 (potassium channel tetramerization domain containing 12, tandem duplicate 1)
- klf4 (KLF transcription factor 4)
- lnx1 (ligand of numb-protein X 1)
- LOC100149700
- msi2b (musashi RNA-binding protein 2b)
- ndr2 (nodal-related 2)
- nocta (nocturnin a)
- nr4a3 (nuclear receptor subfamily 4, group A, member 3)
- nr5a1a (nuclear receptor subfamily 5, group A, member 1a)
- nsfa (N-ethylmaleimide-sensitive factor a)
- ntn1a (netrin 1a)
- pcdh15a (protocadherin-related 15a)
- pdcd4b (programmed cell death 4b)
- pth4 (parathyroid hormone 4)
- scube1 (signal peptide, CUB domain, EGF-like 1)
- sdc4 (syndecan 4)
- sema6a (sema domain, transmembrane domain (TM), and cytoplasmic domain, (semaphorin) 6A)
- sim1a (SIM bHLH transcription factor 1a)
- slc25a25a (solute carrier family 25 member 25a)
- slc4a1b (solute carrier family 4 member 1b (Diego blood group))
- slit2 (slit homolog 2 (Drosophila))
- socs3a (suppressor of cytokine signaling 3a)
- spon1b (spondin 1b)
- spry4 (sprouty homolog 4 (Drosophila))
- stmn4 (stathmin-like 4)
- sulf2b (sulfatase 2b)
- tcf21 (transcription factor 21)
- tgfb1a (transforming growth factor, beta 1a)
- tmem41b (transmembrane protein 41B)
- twsg1a (twisted gastrulation BMP signaling modulator 1a)
- vegfd (vascular endothelial growth factor D)
- wt1b (WT1 transcription factor b)
- xbp1 (X-box binding protein 1)
- zic3 (zic family member 3 heterotaxy 1 (odd-paired homolog, Drosophila))
